Set: PMC2945668__F1
Species: Homo sapiens
Database: Harmonizome dataset PFOCR Pathway Figure Associations 2024
Description: TLR7/9 Signaling pathway leading to the production of proinflammatory cytokines and type I IFN (Pathway Figure Optical Character Recognition, )
Study: PMC2945668
Link: https://pfocr.wikipathways.org/figures/PMC2945668__F1.html
Set type: pathway
Association: protein-pathway associations extracted from figures in published literature
Measurement: association by literature curation

Genes (8):
- IRAK1 (interleukin 1 receptor associated kinase 1)
- IRAK4 (interleukin 1 receptor associated kinase 4)
- IRF5 (interferon regulatory factor 5)
- IRF7 (interferon regulatory factor 7)
- MYD88 (MYD88 innate immune signal transduction adaptor)
- TLR7 (toll like receptor 7)
- TLR9 (toll like receptor 9)
- TRAF6 (TNF receptor associated factor 6)
